# Integrin signaling

Organism: Homo sapiens
Source: miEAA, miRPathDB Reactome mature

microRNAs (27):
hsa-miR-100-5p, hsa-miR-105-5p, hsa-miR-125a-5p, hsa-miR-126-3p, hsa-miR-1268a, hsa-miR-1268b, hsa-miR-135a-5p, hsa-miR-138-5p, hsa-miR-200b-3p, hsa-miR-200c-3p, hsa-miR-206, hsa-miR-29a-3p, hsa-miR-29b-3p, hsa-miR-365a-3p, hsa-miR-376c-3p, hsa-miR-378a-3p, hsa-miR-378b, hsa-miR-378c, hsa-miR-378d, hsa-miR-378e, hsa-miR-378f, hsa-miR-378h, hsa-miR-378i, hsa-miR-422a, hsa-miR-429,
hsa-miR-4638-3p, hsa-miR-654-3p
